cell motility in response to calcium ion
Mus musculus, Gene Ontology annotations

Any process involved in the controlled self-propelled movement of a cell that results in translocation of the cell from one place to another as a result of a calcium ion stimulus.

Identifier: GO:0097231
Synonyms: Ca2+ facilitation of cell motility; calcium ion facilitation of cell motility
Parent terms: is a cell motility; part of cellular response to calcium ion
Aspect: biological process
Evidence codes: IMP mutant phenotype

Genes annotated directly (1):
- Spag16 (sperm associated antigen 16): acts upstream of or within, IMP (occurs in sperm) PMID:20042536
